# Abdominal adhesions

Organism: Homo sapiens
Source: DisGeNET, all sources
Class: Acquired Abnormality

Score below 0.1, mostly text-mined (6):
- FGF2 (fibroblast growth factor 2)
- HIF1A (hypoxia inducible factor 1 subunit alpha)
- LOX (lysyl oxidase)
- SERPINE1 (serpin family E member 1)
- PTGS2 (prostaglandin-endoperoxide synthase 2)
- CCS (copper chaperone for superoxide dismutase)

UMLS: C0549357
